# PMC2238789__F5

Organism: Homo sapiens
Source: Harmonizome dataset PFOCR Pathway Figure Associations 2024
Set type: pathway
Association: protein-pathway associations extracted from figures in published literature
Measurement: association by literature curation

Interactions of known PD genes (marked yellow) with the priority genes of this study (Pathway Figure Optical Character Recognition, )

Genes (8):
SNCG, PIN1, TH, THY1, EN1, SNCB, SYP, SNCA

Study: PMC2238789
Link: https://pfocr.wikipathways.org/figures/PMC2238789__F5.html
